microRNA set: TRPV4
Species: Homo sapiens
Database: miEAA, miRTarBase mature

microRNAs (1):
hsa-miR-335-5p
